PRKCQ (protein kinase C theta)
Homo sapiens, GTRD 20.06

Method: at least one ChIP-seq meta-cluster of the factor in the promoter, -1000 to +100 bp from the transcription start site

Bound genes (2667):
DYNLT2B ENSG00000232647 LINC01504 PFKFB3 ARL5A AL137856.1 LOC100420583 OSER1 RBM12 UNG ACOT13 TRMT61B SNORD108 AL359715.3 CCDC66 KATNB1 RNA5SP285 MAP1LC3B ENSG00000256953 H2BC9 CHD1 SHKBP1 MICALL1 FALEC TDRKH-AS1
MYLK LOC101927572 TUBD1 ZBP1 AGPAT1 GTF2A1 RBMX2 TOP1 NCOR1 DLL1 ANKAR RNVU1-3 BICDL1 FMC1 KCNC2 COL4A5 PDIA4 HDAC4 CCNI PSENEN ENSG00000283411 TCERG1 H3C4 SP3 GBA1LP
H2AC7 RNU7-164P LINC00471 ZNF747 CKLF-CMTM1 AC023078.1 GOLGA1 CCR2 JSRP1 MORN5 KPNB1-DT NAA16 ENSA PALB2 TOLLIP RNA5SP199 ENSG00000249673 WDR6 MCHR1 ICA1 DPF2 ADGRV1 KRTAP9-6 NSUN3 RNA5SP85
ENSG00000245322 TBC1D5 GEMIN6 FAM219B ASPA TXNIP MAP2 TOMM40 PLAG1 TMEM94 RN7SKP266 NT5C3A H3C10 LINC00114 THAP7-AS1 CNEP1R1 MIR532 PARN RNU11 DPYD ZNF724 EIF2S1 ENSG00000279140 CC2D1B LINC01124
ENSG00000235579 HNRNPUL1 RN7SL735P ENSG00000252409 DDA1 FOLR3 AC022031.1 ANTKMT PREB WDPCP GSTO2 SPSB3 TSPOAP1-AS1 PRPF39 ALDOA ENSG00000226810 CSKMT OR6A2 PDCD5 MIR4422 STK11 ZNF143-AS1 H2AC6 ENSG00000242529 PAN2
TELO2 GEN1 CCDC112 ANKHD1-EIF4EBP3 ZBED5 EEF1A1 DDX19B SDHAP1 NUP50-DT RAB18 NEK5 CNOT4 ENSG00000254819 COP1 TRHDE RNVU1-6 ECE2 INTS2 YBX3 ENSG00000235148 TMEM69 CKAP5 ELP6 AL137802.2 ZBTB20
MTND5P8 AC010336.1 ULK1 H3C1 LEPR CLIP1 HMGN5 MOCS2-DT OCLN IDI1 H4C13 SNAI3-AS1 STX6 SGO2 C6orf136 MMS19 DBI PAICS ENSG00000264920 RNA5SP74 AC139493.2 ARRDC1-AS1 TPRG1 MCPH1 RANBP3-DT
AC009088.2 TRIM8 MAN1B1-DT MFSD11 AMACR ANKRD42 SP5 CAPN7 TAF15 RNA5SP428 KHSRP ZNF510 PHB1 ESCO2 ZFYVE21 ENSG00000260806 SMIM14 LINC02174 GPR85 IPO13 SLC2A11 BOLA1 RPP38-DT MTDH YIF1A
ENSG00000279203 CORO7 UROS RPP38 NIPBL MDGA1 ULK2 ZNF19 TDRKH CENPX ENSG00000233307 NUBP2 TNK2 EPB41L3 FAM178B ORC6 ADARB1 LINC01221 SMARCC1 ERI3 GARRE1 RC3H2 LOC124904380 ATP6V0E2 LRCH4
ENSG00000282278 INO80 LOC107985876 RNA5SP506 ALG1L9P PWP1 GTF3A TEX29 PIGF AC051618.1 PBX4 RNF123 RPN2 HPCAL1 ATAD2 MAVS HDLBP TMED3 METTL21AP1 KAT6B LOC124900500 TMX1 BCL9 PRDX3 CCNH
MBD5 RNU6-344P ZC2HC1A POU6F2-AS1 SPPL2B PDCD6IP ELP4-AS1 CKLF EMC9 SPRYD3 SNHG3 ZNF969P ZBTB8A ENSG00000272273 NUP58 CAST TAX1BP3 POMT1 ZNF627 ASNSD1 UPRT STIM2 ENSG00000254275 AC112220.2 AOAH
BCL2L1 MYRF MIS18A TP53I3 GTF2A1-AS1 PPP2R3B MESD RNU4-2 HNRNPL CHAC1 STAP2 CTNNB1 RETREG2 TMEM230 TTLL5 COL10A1 LIMK2 PIP5K1A AL158152.2 ENSG00000258336 CAD MT-TR CBLN4 STARD10 TZMP1
MSH2 ZNF8-DT ENSG00000279368 MIR188 HUPCOS WIPI2 GLO1 SEC61G-DT LINC01905 AC009309.1 GLE1 POLR3E IL1RAPL2 GZF1 ABCF3 NDUFA8 RNU6-1125P ENSG00000267282 LINC03014 RRP1 C5orf24 CBX1 HOOK3 LINC01179 LOC107986178
POFUT2 MORF4L1 NKILA OR13A1 ZBTB20-AS5 TBC1D23 SCGB1A1 PRPF39-DT MBNL2 HSPD1 HIST1H3C MAP4 ATP9B ZNF787 USP34 DLG2 CRYBB2 TYK2 LINC00052 AC006041.1 MRPS18B RHOBTB2 AC051619.8 SHARPIN NBPF3
ENSG00000213264 DMRT1 SUN2 RFWD3 ZNF519 OR10D3 SNRPA ANP32A NECAB2 ANXA1 AKAP14 RNA5SP273 CYP2U1 ENSG00000281501 POU2F1 ENSG00000245904 FBXO17 AL390195.2 SUCO ENSG00000271119 DTL ENSG00000272896 CXCR4 MAP3K5 MSI2
GAPDH PBX1 MIER2 MACO1 TEX2 CACYBP UHRF1 MRPS36P3 HSPA5 CDH1 ENSG00000145979 SCG5 LUZP6 TEDC1 VWA8P1 ADGRF3 PSMA5 AL031432.3 ENSG00000225392 PRELID3B ALG11 H2BC5 DPYSL3 ENSG00000260213 RPS6KA5
DNAJB12 ANAPC11 IFRD1 KPNA6 SLC38A2 RERG ENSG00000279283 KLRD1 GOT1-DT EZH1 IMMT AC090912.1 ATP5ME MCL1 ZSWIM3 PRMT2 B2M ENSG00000254791 DOCK7 MCPH1-DT HAPSTR1 RERE UBAP1 Z93241.1 LOC105374524
GFI1B MBD6 SNORD60 MGA TRAJ39 PRKAR1AP1 LOC105375671 ZBTB3 NACA2 MYL12B RRBP1 INTS7 ACTN4 SARS1 RSPO2 ENSG00000278896 AC079385.2 BANK1 SNORD104 SLC37A4 HDAC2 EIF4G2 SRRM2-AS1 GATAD2B SNORD58B
PMF1 PXMP4 ZNF821 EIF5A ARHGAP26 UBXN1 RPL10 ENSG00000260774 CD101 EGF BX284668.6 TTLL3 KIAA1191 FAAP24 ANP32E LINC02482 ENSG00000236021 ENSG00000166848 ENSG00000215094 ZNF652 ENSG00000231723 ABCA11P TRAJ22 ATOX1 AZIN1
FDFT1 ENSG00000248101 CGGBP1 DMAP1 WDR4 ASPH IKZF1 AMZ2 ENTPD6 ANKS1B GPRC5D-AS1 WFDC11 SNHG5 ENSG00000256774 HSF1 LMO3 MAP3K20-AS1 TIGD6 KLHL14 PIGU MAEA CHMP2A AC103724.3 RAD1 PPME1
ENSG00000273345 TSEN2 FERRY3 XPO5 MIR548H4 KDM4B LIPT2-AS1 AC092168.2 PABPC5 LEMD3 MAGI2 ENSG00000272741 SERP1 PPP6R3 STPG1 ENSG00000258563 ENSG00000270513 CCDC92 LINC03100 ENSG00000283525 PPM1D MALAT1 AC009464.1 IP6K2 AC005332.1
SNORD26 ARID4A SSBP2 PARP4 SUPT5H NR4A1 ROBO1 TRIB1 HES1 TLE4 ENSG00000181222 TDP1 ACD FLOT1 SPEN CLASP1 NELFCD WBP1 ENSG00000214031 TANK LOC100420430 CDR2 ANAPC7 SYS1 NUP214
TM4SF19-AS1 OSBP H2BC21 NDEL1 KANSL1 TSLIG3C JMJD4 H2BC17 ZC3H6 NFXL1 SNORD27 ENSG00000263252 FAM220A SMARCA1 SLC16A12-AS1 PHC2 PTP4A2 LRP2 NCAPD3 RXRB MEA1 NET1 EID2B PCIF1 C1orf35
ACTN1-DT GLRB TBCB MSH5 CEACAM1 CD83 CALR AC025366.1 PKD2 ARHGAP39 ENSG00000265815 UNKL FSIP2 BAAT RTL8A ENSG00000236514 MIR4274 PPIAP83 STRAP AFF1 WDR1 SPTAN1 RNU7-174P OSCAR PHACTR3
PPA1 EIF2AK3-DT DDX1 RABGAP1L SYNGR4 ENSG00000283446 ZNF542P CD47 POLG DUSP2 TTC17 HRAS ENSG00000263934 CYP24A1 ZC3H8 GNB1L LINC03015 LOC124901405 BMAL2-AS1 PHPT1 ENSG00000274915 PYCARD MECOM CEACAM16-AS1 PTPN2
H2AC13 ENSG00000272205 NPY2R LINC02436 ENSG00000277782 RALGAPB SAMHD1 TBC1D31 MED10 PNRC1 ELOA-AS1 VAV3 ARSB TGOLN2 BOP1 LINC02192 MKNK2P1 CYP26A1 MRNIP HCG18 LINC01634 SLITRK3 GAN ZMYM2 HGS
ENSG00000280060 CXorf38 FAM120B ERAP2 CTHRC1 EHMT1 OPA1 DAGLB AC026780.1 MTMR12 FLYWCH2 WDR7 ENSG00000267059 ENSG00000181355 AKIRIN2 PKM CC2D1A SNORA50C RIPK2 HEY2 RBM7 DYNC2I1 PUM2 XRCC5 ENSG00000260223
AKT3 ENSG00000256448 ENSG00000253785 GRIP1 ENSG00000254557 AC019080.5 KCNIP4 DYNLL1 KBTBD7 AC053513.2 UBALD2 STX12 AFG3L1P NRL DHRS7 SEPTIN2 ZNF76 ELL2 RBM27-POU4F3 MCCC1 SP2 LOC124900824 CNTNAP1 RPL7A BLCAP
AC245014.3 MFSD2A RNU12 AC009812.3 GARIN3 MOK BRWD3 AC106037.2 FSAF1 ENSG00000112541 H2BC12 LINC00996 ADAM32 CRTC3 CYB561 ENSG00000240875 SSR4P1 LOC102723413 TMEM143 PNPO MST1 TMPRSS4 KCTD13 RAD23A TMPRSS7
ENSG00000251015 ALG2 CFAP54 ACTB MAPKAPK5 SENP5 CEP95 DSP OAZ1 GARIN2 IRF2BP2 SPRTN C11orf91 MRPL42 BACC1 COQ7 DIO3OS BRD2 ACP1 STK17B ALKBH6 ANXA9 PAIP2B ERCC2 DNAJC18
RNU4ATAC NOX4 TPRA1 DCSTAMP POP4 ENSG00000280200 SPAG17 MBTD1 PLK2 RPL7AP58 SNORA30B AC112242.1 NNAT NXF1 GULP1 HINFP ENSG00000259316 EIF3E VPS28 SNRNP25 PIPOX ENSG00000237436 MAP3K3 ENSG00000236107 EVI5
EGR1 IER5 ENSG00000226521 RN7SKP182 THAP5 ZNF594 SNAP47 OGA GALR1 FAM117A MYNN TMSB15B ZNF664 TRAF2 EML5 PWWP3B CNNM3 H2BC18 RAB35 H2AC11 RTL10 IWS1 PNPLA8 SOX5 RNU6ATAC
E2F1 SEMA5B SLC9A3-OT1 RPL17-C18orf32 FMO2 RPL30 CHCHD6 SRSF2 LINC00240 GDAP2 AL096701.3 POLR2I MED4 LOC105274304 SNHG19 ENSG00000255432 OTULIN PAXBP1 CLDND2 TCP1 TBC1D1 ATF4 ENSG00000231276 LINC01581 MINK1
ZNF383 PAH LOC124906347 NXPE2P1 SNORA57 EIF5 RNVU1-4 JAG1 RORB LOC101927948 AGXT MCRS1 ENSG00000220804 SHC1 YWHAQ STARD4 ZC3H12A ECH1 NCDN MIR5696 MRPL18 MPZL1 RNF38 WASF3 PCNX1
RHOA ENSG00000283196 MAP3K11 RBM17 HSD17B4 AL020997.2 AL356488.2 NFE2L1-DT CANX EPCIP-AS1 MTMR4 ATXN7L3 HINT1 ENSG00000229723 ANKRD33B NDST3 RBMS1 COPB1 PPFIA2 TMPOP2 LINC00562 TTBK2 ZSWIM1 RABEP1 MTFR2
HERC1 PPAT ENSG00000247735 AC015849.2 ZNF574 CNOT2 RNF10 MRFAP1L2 POLR1HASP SHISAL2A H3C11 CYCS FADD JDP2 INTS6-AS1 CEP89 TRAF3IP3 UBE2B POU2AF1 FBXL20 NAP1L4 LOC107985640 SNRNP70 LOC105379030 ENSG00000232024
LSM5 SDHA AC092611.2 E2F6 ENSG00000230005 CSNK1A1 H4C1 RUMY1 LDB2 MAP2K7 CDK19 CDIPT UBE2C DDIT3 ATP5IF1 CDC34 AC005104.1 ZNF436-AS1 RPL5P3 MLLT3 SYS1-DBNDD2 GALM MIR221 HIPK3 CDC7
PARP1 PGD ATP7B H2AC17 ACOT8 GSTO1 RNU7-1 AC092802.2 SRSF1 PRDX1 PARP2 RPL4 RYR3 PCF11 STARD7 CHCHD4 MTND4P15 AL589739.1 RPS29 TMTC1 PCYT1A RBPJ TRAV21 METTL4 RPL17
PNRC1-DT POLH PAAF1 LINC02131 DHCR7-DT GBP5 SPAG5 BLOC1S4 TSC1 AC021237.1 AP001062.2 AC020658.4 SP1 DNASE1 PCMTD2 FGFR1OP2 PITHD1 EMC3 RTP2 CDKL3 GATAD2A ENSG00000254091 OR51F3P LACTB2-AS1 GTF3C1
SRRM1 SNORA21 LOC102724023 TESK2 ENSG00000264772 RNA5SP295 PHF14 POLR3B MRPL14 CCDC163 TJP2 TEPSIN RBM15 DTX3 FAM86B3P TMEM63A AC004160.1 DHX9 SLC35B3 LIMA1 KCTD7 PCGF3-AS1 BTAF1 HNRNPA1 CLEC9A
ZNRF1 H3P34 CRIPTO3 H2BC7 ALKBH5 LEPROT NXF4 HIST1H3B CABIN1 AP001432.1 RNA5SP328 VPS26B DPH2 MSL2 TCF7L2 RCBTB2 MRPL45 RPPH1 ISOC2 GOLM2 CAMTA1 USP27X-DT SLC3A2 PNP ABLIM3
CELF2 FBXO5 WDCP MDS2 UIMC1 GUSBP5 TMX4 PROSER1 ZNF614 IGLON5 TRIM49D2 TSPAN33 ENSG00000236053 CLU YJU2 RBM14-RBM4 ENSG00000255703 SNHG25 POGZ AGFG2 RAD23B RNF213 ENSG00000255465 ENSG00000272772 RNA5SP119
TSN RANBP3 HSPB6 ENSG00000275198 RAD21 CLP1 ENSG00000227097 AC010333.3 ATP5MG RNA5SP335 CENPA TTC41P DNAJB4 MIR100HG ACTN1 CCDC85C CENPI PATL2 SYN2 RNA5SP444 SMARCA4 UQCR11 DNAAF3 ACAT2 ENSG00000232576
PARD3B ENSG00000178882 MIR1289-1 FOSB DRC3 HDGFL2 LOC101929609 RBAK ENSG00000253320 LOC100287430 NUP62 DEDD2 ORC5 EXOSC2 BRD3 FAM24B LINC02763 VEGFA EPC1 HMGB1P13 POLR1H AC026347.1 ARL6IP6 MMS22L CCNQ
RASSF7 MAN1B1 C1QTNF4 ENSG00000248456 TTL RABIF CNOT1 PRPF40A ZBTB17 MPND CEP192P1 MYADM RNU2-63P ENSG00000225591 AL139099.4 EID1 RAB3D MIR105-1 LRIG1 CD3G NADSYN1 POLG2 LOC100652758 KCNH7 BTG1
TBCCD1 SMC6 ID2-AS1 STK17A HSPB8 RGMB HNRNPA3P12 CCDC61 ALG5 H3C7 WDR37 MICALL2 ENSG00000272525 AC092431.1 ZNF697 CPLX2 TAF4 NIPAL3 PMF1-BGLAP AL512652.1 ELOF1 OTULIN-DT RNF32-DT SPATA1 ENSG00000270177
ENSG00000260608 ENSG00000278144 PMEL IARS1 FLYWCH1 ENSG00000283208 ADGRA3 RYR3-DT COQ7-DT CCNF RNY1P6 USF3 SHISA2 DAZAP1 ARAP1 MYL12-AS1 ZNF747-DT ZNFX1 NRXN1 SMU1 NDUFV3 GET1 HEBP2 NEDD4L ENSG00000279753
STATH SHOX2 ENSG00000258253 ENSG00000240471 FUT8 NUP107 ENSG00000277460 AC016550.2 CNPPD1 ENSG00000232022 PABPN1 MGRN1 SPDL1 RBM15-AS1 C2CD3 KANSL2 DCUN1D4 MYL5 RNA5SP211 ARPC2 CPNE1 PDGFB NR2F2 GRB2 ZNF555
ZDHHC11 HSPE1 LOC124900184 RNF138 CDCA2 BLVRA MIR3137 LOC100506911 DDX5 DCAF8 H2AC12 ENSG00000241532 TTC39C H2AC4 DYRK1B STAU2 PILRB AC117394.2 SMG9 MBOAT2 LARP1B MPV17L2 UFC1 CNBP DNAJB11
PDCL3 ENSG00000270354 MROH8 AL732323.1 ENSG00000253618 ENSG00000276738 RACGAP1 RNF130 RAP2B AP000350.5 RNU6-420P H1-5 ENSG00000245958 MRNIP-DT ABRACL EVI5L DCAF7 PATL1 AC243654.1 FIP1L1 FGF11 DTNA MIR133A1HG FRYL G3BP2
CLUH LPP ANK3 RBMX SDHAP4 FBXO31 RNU5E-6P ENSG00000270209 TNRC6B MYO1A IL32 ZWILCH CCDC91 HEATR3 ZNF320 ENSG00000261459 NUP93 DENND6A-DT ENSG00000259350 AC011498.1 MEF2A SSR3 FGD3 RNVU1-21 RAB5B
MIR5087 WAPL-DT ENSG00000224078 OR2G3 MRPL15 ZNF541 SNRNP200 BNIP3 ENSG00000240774 BCAS3 HNRNPC TNF PPP6R1 ENSG00000255003 TRAM1 WAS LACTB ENSG00000266520 AP3B1 PIP4P1 CCDC93 LOC100419513 SEC61B RSAD2 UBTD1
ARRDC4 H2BC14 ENSG00000250159 DSN1 DNM2 CLK2 HAP1 ANKHD1 MSH5-SAPCD1 CADPS ENSG00000235532 TENT2 MIR6762 ENSG00000279602 TRIP10 PDRG1 NUCLEOLIN TRAF7 TBC1D10B INTS13 ENSG00000226766 CDK5RAP2 CLN5 MMACHC RAB10
LINC03009 FXR2 PIDD1 IFNAR1 HNRNPAB AKAP8L SLC75A1 NTNG1 PROSER3 CASP2 LIPT2 SH3YL1 MIS18BP1 ENSG00000259370 ENSG00000251535 DICER1 SCARNA3 SRRM5 ACTMAP KRT18P64 ENSG00000240373 PTBP2 DPH6 SPOCK2 OR51R1P
YES1 SPC24 TTPAL ING1 MTCO3P27 SELL FGF22 CCHCR1 ARRDC3 SEC61G LINC01376 TOMM70 CDIPTOSP RPLP0 C1R PACSIN2 ABCA3 HACL2 ENSG00000263307 H3C12 RNA5SP215 ENSG00000232618 IQGAP2 CLIC1 ELF2
TRAC GARIN5A NBPF1 MLH3 ATXN7L3-AS1 COMMD2 ENSG00000228042 ACP2 TXNDC16 BUD23 NDUFAF8 BCL6 ATP6V1D ENSG00000228782 COLQ DNA2 CCNK SH3KBP1 DHX34 RNF43 PARK7 ENSG00000274874 FUS CBX5 KRT8
ENSG00000206828 SAXO6 LINC00517 ZNF576 ENSG00000269678 CLEC16A MOV10L1 LINC00244 SUGP2 PARAIL ZYXP1 USPL1 WDR43 EIF4A1 MTUS1 RNU6-742P ACTL6A TSPOAP1 LRP4-AS1 RHCE SETD5 RER1 CUL9 H3P36 H4C5
TRMO ESRP1 ZC3H14 SPON2 DNAJA3 INO80C PLEKHA8 SLC25A42 RBM27 SRGAP2 ATR RNASE4 DLGAP4 DUSP8 RSBN1 COL6A4P1 TMEM128 KDM4A NLGN1 ENSG00000171570 ENSG00000267120 ETS1 RPL31P23 RNA5SP505 NRF1
UQCRC2P1 ASF1B CLPTM1L ANXA11 CHMP3 FLJ30679 ZNF514 XRCC2 MRPL58 LOC105372710 AC008494.3 ZNF687-AS1 PABPC1L EIF1 TRIM28 PHF3 SLC38A12 MIR3143 PRKACA RGMB-AS1 ENSG00000260081 SLC39A7 RPL6P23 PAIP2 CHFR
ARMH4 PTMA PIN1 SLK MIPEPP3 ACADM SLC33A1 AC078846.1 OR5C1 CPT2 ENSG00000239926 HSP90AA1 MTCH2 ENSG00000267334 ENSG00000215464 IRGQ CDKAL1 FBXO32 GPR108 TMEM164 ENSG00000259171 MAGI1 TCTA YY1AP1 FTH1
HSP90AB1 ZFP36L1 KARS1 HJV ENSG00000254593 TPCN1 ENSG00000231840 TNFSF8 CD69 TNRC6A AC015908.4 LINC00426 PTP4A1P3 EPHB3 UBE2Z HERC4 ENSG00000270727 OR4U1P PLPP4 RNF149 VBP1 ALG8 CBX3 ADIPOR2 PARP6
CARS2 GPI APBA2 C2orf42 DZIP1L CHD8 TRIM37 SDHAP3 SLC12A5 ADAMTS10 JPT1 BANP SYPL1 LSM7 USP45 ENSG00000200084 MDH1B ENSG00000254170 ERCC6 HBP1 TRAFD1 RPRD2 SPECC1L-ADORA2A CRKL PIK3CD
RNU5B-1 SDHB ENSG00000271177 TMEM141 ENSG00000255585 MGAT2 ZC3H11A SRSF3 LRRC45 RNF32 TICRR EEF1A1P23 LINC01500 RAP1B RBBP8 LINC00943 LINC02684 COG5 VCP CBFB MTHFD2 RNVU1-19 PIK3CD-AS2 ENSG00000250162 AP4M1
HEMK1 COQ8A TEX19 HMGB3P22 MIRLET7F2 ENSG00000264435 TDP2 ENSG00000228798 ENSG00000282988 POLD3 AP3M2 ZNF8 MPP2 RAB35-AS1 AC020743.3 ZNF337-AS1 AL160313.1 AL357793.1 THAP7 ANAPC2 PSMA3-AS1 SNRPGP19 USO1 SLC44A1 DCAF4
MIR4328 AL137002.1 HMGB1 CHMP1B PIN1-DT ENPP5 HBG2 SDHAP2 AP1G2 KCTD21-AS1 ALKBH7 AC073263.2 SIAH1 DUSP4 TDO2 CFAP410 NRAV CCNT2 PUDP RPL21P109 NFASC FMC1-LUC7L2 CHMP7 METAP2 ENSG00000255296
MKNK2 POLR3K NFE2L1 NSMAF ASXL2 RBM42 SYNPR ENSG00000119812 PITPNM3 PCNT LRP3 SDC4 HMGXB3 PLEKHG2 ZNF143 IFI44 H1-2 ENSG00000278013 PRKRIP1 ENSG00000279163 ZNF2 GDE1 PRKAR2B FAM156A RNU6-1114P
SRSF6 BSN SIN3A AMZ2P1 PYCR2 AC007881.3 ENSG00000233751 COX6A1 ALOXE3 TLNRD1 PIGN H2AC14 AC114741.1 KHDRBS1 PIEZO1 ZNF23 ZNF638 UBP1 SPATA42 RNVU1-15 LONP1 CDC23 ZNF8-ERVK3-1 SRSF7 AC020765.2
CKS2 ATPSCKMT TMX3 ZBTB38 RBM12B GOT1 IL7R TROAP LSR CYP2J2 TM6SF2 PKD2L2 MYPOP WWC1 PEX16 GFUS GPBP1L1 POLR2J YPEL2 FOXN3 RN7SKP177 C10orf88B CPOX ENSG00000214743 ATP6V0A1
RMND5B AP1G1 STAT4-AS1 ZNF12 NAMPTP2 RNU6-1048P LMNTD2 RPL5P14 AP2A1 SEL1L EVC IGHVIII-38-1 BAZ2B ZNF689 TMEM250 DNAH14 UBE2T H2AX ENSG00000239969 COL6A1 RN7SL525P PHLDB1 DHX36 H2BC13 DST
ZNF687 ZNF436 LOC105378933 MBTPS1 SRRM2 CLIP4 PCGF1 ENSG00000261202 ENSG00000211673 ERGIC3 CMPK2 RNU6-921P ENSG00000225981 C12orf57 TTI2 PAXIP1 TLCD4 ENSG00000133961 VPS35 RABGAP1L-DT MT-ND4L H2AC8 LOC124904795 WDR62 PPIA
DDX19A SLC39A11 TOLLIP-DT NAIF1 ISCU ENSG00000279749 TMEM160 CCDC159 ANKRD16 TMEM60 SLC25A3 AHI1 UBE2M ENSG00000250620 TCF25 ZNF521 KRTAP2-3 ZBTB4 MED15P9 PRR11 ZDHHC9 RNA5SP42 VAMP1 PTTG1IP P2RY14
ENSG00000174680 CENPBD1P CBR3-AS1 AC091271.1 AC005828.3 RNU6-993P RNA5SP466 ID2 NPM1 AC009988.1 IST1 C10orf88 ENSG00000236476 SORL1 AC011474.3 ANO10 RNU5A-8P MTND4LP7 CENPU RNU6-880P LOC100129844 C9orf163 H2BC10 RGS22 POU6F2
HIRA CDK5RAP3 VPS4A NFRKB ENSG00000235090 UTP18 AC233280.1 UFD1-AS1 RNU5E-1 DIDO1 H3-3B ALYREF SAR1A SLX4 ENSG00000281010 MIR4729 NMRK1 ENSG00000187103 NFATC2IP PDK2 USP27X MYO1B MIR3181 PRKCB TMEM43
DEPDC5 IER3 HNRNPK MIR638 SMIM18 CRIPT EXOSC8 ENSG00000274760 AC012615.1 RPL36 ZMYM4 MLLT10 TM4SF4 ETV5 PRPF4 RNVU1-22 H1-3 LARP1BP1 EIF2AK3 EHD1 BCCIP ENSG00000237163 NAT9 AC007497.1 HBS1L
PRUNE2 AL080276.2 ENSG00000244879 VIPR1 MMADHC ENSG00000213362 CRTC1 LTN1 IL23A AC068790.7 KPNB1 ENSG00000229875 AMN1 BSN-DT KIF26B LINC02118 LOC124904154 CDK8 AP2S1 PTENP1 MED28-DT IGSF8 ASB15 SLC35F3 LINC02950
CALM1 RSPH9 ATP13A4 COPZ1 POLDIP3 TNR OTUD4 GARNL3 TMEM63B SNHG1 SORBS3 KDM3A CATSPERD TOPORS SUMF2 C15orf40 RFPL2 HYLS1 DCAF11 HSPE1-MOB4 DDX59 SNED1 NEK7 NVL AC092944.1
ENSG00000230240 LOC105372430 SNORD13 MGAT1 PPP1CB NUDT12 EPB41L5 CCAR2 ANKFN1 RHOXF1P2 ALB KMT2E PRPF31 CLASP2 AC093591.2 ENSG00000229291 FOCAD AC012409.3 ANGPTL5 LOC124902888 RSRP1 SATB2 AC108099.1 KLF6 RFX1
WDR74 TBCA GPR35 PSMA3 UBE3D RAD50 LRRC34 ARMC7 EP400P1 MIR142HG VDAC3 PARD6B UBC STK32C IFFO1 AC010504.1 RPS4XP5 ESRRA CCDC127 BRMS1L ENSG00000236182 ENSG00000004866 H2BC8 HNRNPA3P16 ANKRD17
PARS2 SNX11 ENSG00000227946 SRSF5 C11orf98 HSP90B1 PKP4 AC010680.2 USP21 FA2H AC004156.1 ENSG00000233396 ENSG00000203414 ENSG00000214788 AC117386.2 AL590714.1 NARF-AS2 CCDST ENSG00000255835 RHOB FBXO24 TOB1-AS1 NR2F1-AS1 RNF5 RPL21P51
OSTF1 CCDC59 MYL11 HMGCR SLCO1A2 KATNIP U2AF1L4 RNVU1-2A ENSG00000273734 SLTM CEP20 PGM3 CIC H1-4 RNA5SP202 CAPN3 HDAC4-AS1 RNA5SP146 AL035078.2 LOC100289230 NPRL3 POLR2J4 RAB4B LOC100652967 LYSMD4
LOC124904478 MTHFSD RPS12 AL392023.2 NAPG ARID5A TOB2 ENSG00000259380 MIR1911 MED28 TOPAZ1 PITRM1 PCYOX1L OLA1 KLHDC3 ENSG00000253481 RNA5SP130 AC007998.4 RBM12B-DT MXD1 MVD ENSG00000279227 C1orf74 SPAG7 MAML2
TUBB USP3 ENSG00000188223 ZNF141 RBAK-RBAKDN KLHL36 SYT8 CEPT1 ANKRD11 KIFC2 ATF5 ENSG00000253893 TIA1 CYLD EMC6 MOCS2 MTFMT TYMS ENSG00000223478 KRT85 PPP2CA DOLPP1 TOM1L2 AC093512.1 SNORD25
SH3TC1 ATXN2L ANG RCC1 L3MBTL3 CEP250 SEPTIN9 AC104662.2 DLEU2 PAXIP1-DT SEPSECS ATP13A3 ELF1 PPP1R10 DHCR7 LZTS2 TMCO2 ZNF217 DDX39A RNA5SP352 MYCBP2 HYCC1 PFKFB3-AS1 WWP1 GOSR1
MAPK9 ABHD2 ZFAS1 ENSG00000276089 DAP3 MORN1 JUNB HEXIM1 ASCC1 AC145285.3 XRCC3 MIR4482 HADHB GTPBP6 CROCCP2 RNU5D-1 CYTH2 EIF2AK1P1 ENSG00000230832 PLEKHG5 CDC37 CIT LINC02380 ENSG00000255139 GNPAT
ANKRD26 NUDCD2 MLST8 LGALS4 TCEANC GPR137C HNRNPH1 H4C2 ATOSA ABHD10 ENSG00000278802 PITPNM2 SAFB2 NFKB2 EXOC8 TMEM53 MIA3 AKAP9 LINC01435 USP34-DT MIR3190 ZBED5-AS1 RPL36AL HNRNPA2B1 AC142472.1
ERO1B AL161757.2 VSIG4 ENSG00000250243 HOMEZ ENSG00000180385 WNT10B NPAS3 ARHGEF37 NDP-AS1 ENSG00000228848 AC004771.4 MIR4479 RMDN1 KCNIP2-AS1 THAP8 ARHGDIA LRRC27 AL603756.1 HERPUD1 LAMA4 RPL24P5 PITPNB SNORD118 RPLP2
ENSG00000262352 GLUL ING5 ID3 TGFBR3 SCARNA2 ZNF248 ENSG00000253536 CTTN CCNL1 RNU6-387P NUDT9 H2AC20 PHTF2 CCDC125 ARL16 MAF RPS3A PIMREG KRT18 STIP1 PTBP1 KAT7 AP001178.1 ENSG00000271002
EGFL6 ZNF175 DCTN5 MYLIP KAT6A TOB1 RNF126 LENG1 ATP8B3 DYNAP ATP5F1B RN7SL1 CLTC MKRN2 DRC10 AC104393.1 WAPL ADGRL1-AS1 PCNX3 STK3 KDM8 TMEM205 SPTLC2 HNRNPH3 ENSG00000255663
LOXL1 ENSG00000226014 ENSG00000275592 IGSF6 CCT5 COL6A5 OS9 AL590490.1 RPL24 ENSG00000218418 KIAA0319L PASK NKTR FAM133B LINC02901 CCDC12 DENND6A ENSG00000255054 SLC35G1 VASN P4HB POLA2 DYM PDE4B RPL23
MPP4 LINC00881 LOC124907725 MT-ND4 ZFHX4 MIR4730 ENSG00000181741 TYR FARSB ZWINT ENSG00000260522 RSL1D1 PGP FAM174A UQCC5 EDAR UBE2Q2P9 H4C6 ALAS1 ENSG00000278744 LUC7L2 IL15 ABCA7 HP1BP3 LRRC14
DIP2A RNF19B TASOR CLCN2 TSPYL2 FANCA MRTFB RNU5A-1 SPATA13 TBL1XR1 AL133243.3 CIRBP AC020922.4 ENSG00000228393 MTND2P5 LINC00345 PRPF40B MAP3K13 RFX2 RAD51B SUSD6 SNHG10 ENSG00000282682 H2AZ2-DT RPL14
SUN1 C11orf71 KMT2A ME2 ZNF594-DT INPP5B TPX2 ZBTB41 CDK2AP2 MOSMO AP001267.1 MIR4754 PCLAF PGRMC2 SCO2 DNAJC5 ZNF714 THEM4 ZMYND12 PABIR1 TRAJ6 MCM7 ENSG00000227036 TXNRD2 TSPAN19
H2BC4 PPP1R7 AC095057.2 MIR3678 SAFB LINC00641 LINC02931 TEFM PCLO TCF19 LAT2 SETD3 ASH1L ENSG00000235967 APRG1 SIX5 METTL22 DOHH ENSG00000259320 MT-ND3 NLK KRTAP23-1 RPL13 EEF1AKMT1 ENSG00000264714
AC068790.2 PCTP AKAP13 LAX1 SELENOT AC069185.1 IER5L TTI1 RN7SKP287 GPAA1 TRIM31 AZI2 ZNF428 ENSG00000176124 FOXN1 MTA3 AARS1 ZNF526 FBXL17 DNAJB9 NAGK UQCRC1 ENSG00000279491 HECW2-AS1 PSTK
HMMR PPP2R2C AC012555.2 ATP1B2 BMAL1 CACNA1H RNU2-66P AL157813.1 DR1 SNX16 LINC02955 DPH5-DT XRN1 ENSG00000279330 TMEM70 CCDC186 TTC28-AS1 BTF3 XPO6 FKBP14 RNU2-2 RBM14 IDO2 ANKRD28 RGS16
ZMYM3 CEP290 LOC105378209 RTF2 RNU4-1 TGFBR2 SPECC1L INPP5A NPY5R ANKHD1-DT RNU6-805P ENSG00000236200 UBE2V1 CHCHD7 AKIRIN1P1 ENSG00000216316 AC013565.3 ADGRG2 AL050320.1 ARPC1B RNA5SP452 AC110285.6 RMI1 HEMK2 CSAG2
PTK2 STIL ZMYM1 AC007495.1 ENSG00000224043 COX6CP14 AL139420.2 FAM120A POLR2J3-UPK3BL2 CDC26 ADD1 CNOT3 AL138899.1 BAIAP2 ZNF721 RNU5E-4P RNU6-1250P RCL1 SPATA7 DDIT4 CDR2-DT C22orf39 RNU2-17P SLC9C1 KMT5C
NELFE DCTN1 RPL13A SLC25A6 PNMA8A ENSG00000275981 PXN-AS1 GCGR CRCT1 NOB1 FGD4 TMED9 RPL17P31 PMEPA1 EPS15L1 SRPRB DDX11 GDF5 FAM241A FBH1 ZCCHC8 ARRDC1 ENSG00000225138 ENSG00000215447 ATG7
SPARCL1 SPAST ENSG00000276116 VMP1 TCF4 ENSG00000197912 SSNA1 MIR5188 C21orf58 C4orf17 ENSG00000278050 BRME1 ENSG00000186301 SF3B1 SKA2 OSER1-DT ITGAE EIF4A2 ZDHHC12 KLRG1 ZSWIM4 RNVU1-27 MMP27 ABCA17P LOC101928881
LITATS1 SNORD101 PDCD2L SAYSD1 VPS13A TUBB4B AL360012.1 LAMTOR4 C9orf85 LYRM4 APC AC107909.2 ENSG00000233491 H4C8 LINC01606 NEAT1 ATP6V0E2-AS1 FGF12 AL355075.3 PRKD1 ZNF77 RPL36AP21 PPAN-P2RY11 SNX31 MROH1
CEP44 WDR13 CLSTN1 RNA5SP30 ASCC3 YTHDC1 RNA5SP403 TK2 LRRK2 ENSG00000280104 HASPIN MAU2 GLRX5 ENSG00000221081 H2BC11 H1-10 SCAPER AC079763.1 PPP1R12A SOD3 PHF12 ABHD17B ARMH1 SMIM14-DT YEATS4
OBSL1 PECAM1 SFPQ LOC105372705 ENSG00000281311 THUMPD3-AS1 ENSG00000224195 GPN2-AS1 MAF1 EMID1 SSH1 DDX11-AS1 AL161891.1 ITGA1 EMC10 NDUFA3 CLYBL JPT2 RASSF8 NARF HSPA5-DT THOC3 ENSG00000278388 NUP50 TAT-AS1
IMPA1 OR10H5 KMT5B TXNL1 ZNF575 ENSG00000234494 Y_RNA LRRC36 MRS2 LOC124901861 ENSG00000279030 AC087683.2 SOCS2 IVNS1ABP AC022098.4 AP000769.2 SFTPC FAR1 RPLP1 TFB1M LOC124900186 SNX12 POM121 THADA COPS4
TMBIM6 ABHD5 ENSG00000273432 PRMT6 IL4I1 SCUBE2 LOC107984367 PEX14 FAM9B IL5 RNVU1-14 SLC25A25 MIR548AW G3BP1 AL035420.3 INAFM2 SNORD58A ENSG00000206417 HDX ENSG00000258537 LOC100507250 AL157400.1 ENSG00000261029 CKS1B PWWP2A
ARMC6 CCR7 TMEM106B RPS15AP14 FAM222B PPP2R5A TMEM26 UGP2 H2AC10P H2AZ2 ENSG00000225978 UBE2E3 CAPZA1 RPS17 HEY2-AS1 RPL17P41 AC114980.1 SFTPD DTYMK SRSF10 AVIL SELENOI TPM3 KRCC1 PLK4
ENSG00000236535 GABPB1 CRISPLD2 EFCAB5 ENSG00000250885 PPAN BNIP2 INTS6 LRRIQ1 KMT2C ENSG00000237833 USP48 KMT2D RRM2 NEK2 RPS6KB1 TOP2A ZNF775 PPL ST3GAL3 PPP1R9B CFAP144 ENSG00000280024 PJA1 TMED4
INTS5 SNORD12C CELF1 FOS STAT1 KCTD9 TNFRSF18 PATL1-DT PAPOLA AC137590.2 PPCS SHC4 MANF METTL25 FCRL6 WHAMM HDHD3
